Organism: Mus musculus
Source: miEAA, GO Annotations indirect mature

microRNAs (8):
mmu-miR-132-3p, mmu-miR-17-5p, mmu-miR-20a-5p, mmu-miR-26a-5p, mmu-miR-344d-3p, mmu-miR-344e-3p, mmu-miR-410-3p, mmu-miR-590-3p

microRNA set: histone H3K122 acetyltransferase activity (GO:0140908)
